Sclerotic ilium
Homo sapiens, Human Phenotype Ontology gene annotations

An elevation in bone density in the ilium. Sclerosis is normally detected on a radiograph as an area of increased opacity.

Identifier: HP:6000869
Synonyms: Increased bone density of the ilium; Sclerosis of iliac bone
Parent terms: is a Abnormal ilium morphology

Genes with this phenotype in their diseases (1):
- GNAS (GNAS complex locus): McCune-Albright syndrome (OMIM:174800, 1/1)
